PC(15:0/15:0)
Homo sapiens, Harmonizome dataset HMDB Metabolites of Enzymes

Link: http://www.hmdb.ca/metabolites/HMDB07934
Set type: metabolite
Association: protein-metabolite associations by manual literature curation
Measurement: association by literature curation

Genes (77):
ABCB4, APOA5, ARFGAP1, ATP10A, ATP10B, ATP10D, ATP11A, ATP11B, ATP11C, ATP8A1, ATP8A2, ATP8B1, ATP8B2, ATP8B3, ATP8B4, ATP9A, BDH1, CEPT1, CHKA, CHPT1, CLC, LCAT, LPCAT1, LPCAT2, LPCAT3,
LRAT, LYPLA1, LYPLA2, MOGAT2, PCTP, PCYT1A, PCYT1B, PEBP1, PEBP4, PEMT, PITPNA, PITPNB, PITPNM1, PITPNM2, PITPNM3, PLA2G10, PLA2G12A, PLA2G12B, PLA2G15, PLA2G1B, PLA2G2A, PLA2G2C, PLA2G2D, PLA2G2E, PLA2G2F,
PLA2G3, PLA2G4A, PLA2G4B, PLA2G4C, PLA2G4D, PLA2G4E, PLA2G4F, PLA2G5, PLA2G6, PLB1, PLCD3, PLD1, PLD2, PLD3, PLD4, PLD6, PLSCR1, PLSCR2, PLSCR3, PLSCR4, PLSCR5, PLTP, PNPLA6, PTDSS1, SCGB1A1,
SGMS1, SGMS2
